GO term: axon
Species: Bos taurus
Database: Gene Ontology annotations
Description: The long process of a neuron that conducts nerve impulses, usually away from the cell body to the terminals and varicosities, which are sites of storage and release of neurotransmitter.
Identifier: GO:0030424
Parent terms: is a neuron projection
Child terms with annotated genes: axon hillock (3); C-fiber (2); cerebellar mossy fiber (5); climbing fiber (1); main axon (31); axonal spine (1); hippocampal mossy fiber (2); distal axon (125); axon cytoplasm (36); pinceau fiber (1); parallel fiber (1)
Aspect: cellular component
Evidence codes: IBA biological aspect of ancestor; IDA direct assay; IEA electronic annotation; ISS sequence or structural similarity

Genes annotated directly (13):
- MDGA1 (MAM domain containing glycosylphosphatidylinositol anchor 1): is active in, IEA
- BMPR2 (bone morphogenetic protein receptor type 2): is active in, IEA
- OPRM1 (opioid receptor mu 1): located in, IEA; ISS
- ALCAM (activated leukocyte cell adhesion molecule): located in, IEA; ISS
- LLGL1 (LLGL scribble cell polarity complex component 1): colocalizes with, ISS | located in, IEA
- NLGN2 (neuroligin 2): is active in, IEA
- CDK5 (cyclin dependent kinase 5): located in, IEA; ISS
- MYO1D (myosin ID): located in, IEA; ISS (part of Purkinje cell layer of cerebellar cortex; part of sciatic nerve)
- TH (tyrosine hydroxylase): located in, IEA | is active in, IBA
- KCNA4 (potassium voltage-gated channel subfamily A member 4): is active in, IBA | located in, IEA; ISS
- CCK (cholecystokinin): is active in, IBA | located in, ISS PMID:15152034
- ITPR1 (inositol 1,4,5-trisphosphate receptor type 1): located in, IDA (part of cerebellum) PMID:1311032
- PPT1 (palmitoyl-protein thioesterase 1): located in, IEA; ISS; ISS PMID:8895569

Genes annotated directly: located in, IEA (129):
- ABR (ABR activator of RhoGEF and GTPase)
- ADAM10 (ADAM metallopeptidase domain 10)
- ALDH1A3 (aldehyde dehydrogenase 1 family member A3)
- ARL8B (ADP ribosylation factor like GTPase 8B)
- ATAT1 (alpha tubulin acetyltransferase 1)
- ATL1 (atlastin GTPase 1)
- ATOH7 (atonal bHLH transcription factor 7)
- ATP1A1 (ATPase Na+/K+ transporting subunit alpha 1)
- ATP1A3 (ATPase Na+/K+ transporting subunit alpha 3)
- ATP6AP2 (ATPase H+ transporting accessory protein 2)
- ATP7A (ATPase copper transporting alpha)
- AZIN2 (antizyme inhibitor 2)
- BACE1 (beta-secretase 1)
- BCAR1 (BCAR1 scaffold protein, Cas family member)
- BCR (BCR activator of RhoGEF and GTPase)
- BIN1 (bridging integrator 1)
- BSN (bassoon presynaptic cytomatrix protein)
- CADM2 (cell adhesion molecule 2)
- CALB1 (calbindin 1)
- CD200 (CD200 molecule)
- CFL1 (cofilin 1)
- CLCN2 (chloride voltage-gated channel 2)
- CLDN11 (claudin 11)
- CNR1 (cannabinoid receptor 1)
- CNTN2 (contactin 2)
- COBL (cordon-bleu WH2 repeat protein)
- CORO1A (coronin 1A)
- CPT1C (carnitine palmitoyltransferase 1C)
- DAB2IP (DAB2 interacting protein)
- DCC (DCC netrin 1 receptor)
- DIP2B (disco interacting protein 2 homolog B)
- DRD2 (dopamine receptor D2)
- DSCAM (DS cell adhesion molecule)
- DSP (desmoplakin)
- DST (dystonin)
- DVL1 (dishevelled segment polarity protein 1)
- ELAVL4 (ELAV like RNA binding protein 4)
- EMX2 (empty spiracles homeobox 2)
- EPHA4 (EPH receptor A4)
- EPHB1 (EPH receptor B1)
- EPHB2 (EPH receptor B2)
- EVX1 (even-skipped homeobox 1)
- FAM168B (family with sequence similarity 168 member B)
- FKBP15 (FKBP prolyl isomerase family member 15)
- FLRT3 (fibronectin leucine rich transmembrane protein 3)
- FXR1 (FMR1 autosomal homolog 1)
- GAP43 (growth associated protein 43)
- GPER1 (G protein-coupled estrogen receptor 1)
- GPM6A (glycoprotein M6A)
- HDAC6 (histone deacetylase 6)
- HTR2A (5-hydroxytryptamine receptor 2A)
- IGHMBP2 (immunoglobulin mu DNA binding protein 2)
- IGSF9B (immunoglobulin superfamily member 9B)
- IL1RAPL1 (interleukin 1 receptor accessory protein like 1)
- INPP5F (inositol polyphosphate-5-phosphatase F)
- IRX3 (iroquois homeobox 3)
- KATNB1 (katanin regulatory subunit B1)
- KCNA3 (potassium voltage-gated channel subfamily A member 3)
- KCNA6 (potassium voltage-gated channel subfamily A member 6)
- KCNH1 (potassium voltage-gated channel subfamily H member 1)
- KCNK4 (potassium two pore domain channel subfamily K member 4)
- KIF21A (kinesin family member 21A)
- KLHL20 (kelch like family member 20)
- KLHL24 (kelch like family member 24)
- L1CAM (L1 cell adhesion molecule)
- LPAR3 (lysophosphatidic acid receptor 3)
- LRFN3 (leucine rich repeat and fibronectin type III domain containing 3)
- LRP2 (LDL receptor related protein 2)
- LRRK2 (leucine rich repeat kinase 2)
- LRRTM1 (leucine rich repeat transmembrane neuronal 1)
- MAP3K12 (mitogen-activated protein kinase kinase kinase 12)
- MAPK8IP1 (mitogen-activated protein kinase 8 interacting protein 1)
- MAPK8IP3 (mitogen-activated protein kinase 8 interacting protein 3)
- MAPT (microtubule associated protein tau)
- MTMR2 (myotubularin related protein 2)
- MUL1 (mitochondrial E3 ubiquitin protein ligase 1)
- MYCBP2 (MYC binding protein 2)
- MYH14 (myosin heavy chain 14)
- MYO6 (myosin VI)
- N4BP3 (NEDD4 binding protein 3)
- NAV2 (neuron navigator 2)
- NCAM2 (neural cell adhesion molecule 2)
- NCS1 (neuronal calcium sensor 1)
- NDEL1 (nudE neurodevelopment protein 1 like 1)
- NEFH (neurofilament heavy chain)
- NEK3 (NIMA related kinase 3)
- NGDN (neuroguidin)
- NMNAT2 (nicotinamide nucleotide adenylyltransferase 2)
- NRCAM (neuronal cell adhesion molecule)
- NRN1L (neuritin 1 like)
- NTNG2 (netrin G2)
- NTRK1 (neurotrophic receptor tyrosine kinase 1)
- PALM (paralemmin)
- PLXND1 (plexin D1)
- PSEN1 (presenilin 1)
- PTPRN (protein tyrosine phosphatase receptor type N)
- PTPRS (protein tyrosine phosphatase receptor type S)
- PVALB (parvalbumin)
- ROBO3 (roundabout guidance receptor 3)
- ROGDI (rogdi atypical leucine zipper)
- SARM1 (sterile alpha and TIR motif containing 1)
- SCN11A (sodium voltage-gated channel alpha subunit 11)
- SCN1A (sodium voltage-gated channel alpha subunit 1)
- SCN1B (sodium voltage-gated channel beta subunit 1)
- SCN2B (sodium voltage-gated channel beta subunit 2)
- SCN8A (sodium voltage-gated channel alpha subunit 8)
- SEPTIN11 (septin 11)
- SEPTIN8 (septin 8)
- SETX (senataxin)
- SHTN1 (shootin 1)
- SLC38A1 (solute carrier family 38 member 1)
- SLC4A10 (solute carrier family 4 member 10)
- SLC6A1 (solute carrier family 6 member 1)
- SLC6A3 (solute carrier family 6 member 3)
- SMN2 (survival of motor neuron 2, centromeric)
- SNCA (synuclein alpha)
- SNCG (synuclein gamma)
- SPG11 (SPG11 vesicle trafficking associated, spatacsin)
- SPTBN4 (spectrin beta, non-erythrocytic 4)
- STMN3 (stathmin 3)
- SYAP1 (synapse associated protein 1)
- SYN1 (synapsin I)
- TAOK2 (TAO kinase 2)
- TENM3 (teneurin transmembrane protein 3)
- TUBB3 (tubulin beta 3 class III)
- UHMK1 (U2AF homology motif kinase 1)
- VSTM5 (V-set and transmembrane domain containing 5)
- WDFY3 (WD repeat and FYVE domain containing 3)
- WDR47 (WD repeat domain 47)

Genes annotated directly: is active in, IBA (41):
- ACTB (actin beta)
- ACTBL2 (actin beta like 2)
- ACTG1 (actin gamma 1)
- ACTL8 (actin like 8)
- CAMK2B (calcium/calmodulin dependent protein kinase II beta)
- CAMK2D (calcium/calmodulin dependent protein kinase II delta)
- CCSAP (centriole, cilia and spindle associated protein)
- CHRNA7 (cholinergic receptor, nicotinic, alpha 7)
- CIB1 (calcium and integrin binding 1)
- CNTF (ciliary neurotrophic factor)
- CNTN1 (contactin 1)
- CNTN4 (contactin 4)
- CNTN5 (contactin 5)
- CNTN6 (contactin 6)
- COMT (catechol-O-methyltransferase)
- FEZ2 (fasciculation and elongation protein zeta 2)
- GSK3A (glycogen synthase kinase 3 alpha)
- HCN3 (hyperpolarization activated cyclic nucleotide gated potassium channel 3)
- IGF1R (insulin like growth factor 1 receptor)
- INSRR (insulin receptor related receptor)
- KIF1C (kinesin family member 1C)
- MAP4 (microtubule associated protein 4)
- MAP6 (microtubule associated protein 6)
- MYOT (myotilin)
- NCAM1 (neural cell adhesion molecule 1)
- NEXN (nexilin F-actin binding protein)
- NPTN (neuroplastin)
- NRP1 (neuropilin 1)
- PCLO (piccolo presynaptic cytomatrix protein)
- PTK7 (protein tyrosine kinase 7 (inactive))
- RAB5A (RAB5A, member RAS oncogene family)
- RET (ret proto-oncogene)
- ROR2 (receptor tyrosine kinase like orphan receptor 2)
- SCN2A (sodium voltage-gated channel alpha subunit 2)
- SCN4A (sodium voltage-gated channel alpha subunit 4)
- SEMA3A (semaphorin 3A)
- SLC8A1 (solute carrier family 8 member A1)
- SLC8A2 (solute carrier family 8 member A2)
- SYT1 (synaptotagmin 1)
- SYT8 (synaptotagmin 8)
- UNC80 (unc-80 homolog, NALCN channel complex subunit)

Genes annotated directly: is active in, IBA | located in, IEA (13):
SLC6A2, NEFM, NTRK2, PRPH, KCNB1, HCN4, RAB3A, NRP2, SCN10A, IGSF9, HTT, HCN1, PALLD

Genes annotated directly: located in, ISS; IEA (13):
- ADGRL1 (adhesion G protein-coupled receptor L1)
- ADGRL3 (adhesion G protein-coupled receptor L3)
- ALDH1A1 (aldehyde dehydrogenase 1 family member A1)
- CDH2 (cadherin 2)
- DHX36 (DEAH-box helicase 36)
- JUP (junction plakoglobin)
- KCNAB2 (potassium voltage-gated channel subfamily A regulatory beta subunit 2)
- MME (membrane metalloendopeptidase)
- SEPTIN14 (septin 14)
- SLC18A2 (solute carrier family 18 member A2)
- SLC38A7 (solute carrier family 38 member 7)
- SPAST (spastin)
- ZPR1 (ZPR1 zinc finger)

Genes annotated directly: is active in, IBA | located in, ISS; IEA (4):
TMEM108 VIM NEFL SSNA1

Genes annotated directly: located in, ISS (7):
CDK5R1 CPNE6 DTNBP1 GHRL MTPN TAC1 ZFYVE27

Further genes annotated to more specific terms (129):
AAK1, ABITRAM, ACTR10, ANG, ANK3, AP3B1, AP3B2, AP3D1, AP3M1, AP3M2, AP3S1, AP3S2, APP, ARL8A, ARMCX3, BASP1, BLOC1S1, BLOC1S2, BLOC1S3, BLOC1S6, CALB2, CALM2, CASR, CBARP, CDK5R2,
CIB2, CIB3, CNTNAP1, CNTNAP2, COPA, COPG2, CPLX1, CPLX2, CPLX3, CPLX4, CRMP1, CRTAC1, CXADR, CYTH2, DAG1, DAGLA, DLG2, DLG4, DNM2, DYNC1H1, EEA1, EPS8, ERMN, EXOC3, EXOC8,
FKBP4, FMR1, GHRH, GSK3B, HIF1A, HSBP1, HSPB1, IGF2BP1, INPP5J, ITSN1, KCNA2, KCNAB1, KCNC1, KCNC3, KCNMA1, KCNQ3, KIF5A, KIF5B, KIF5C, LAMP5, LGI3, LRIG2, LRRC4B, LRRC7, MAG,
MAP1A, MAP2, MBP, MGARP, MPP4, MYO9A, MYOC, NAPA, NAPB, NCMAP, NDRG2, NETO1, NFIB, NGEF, NGFR, NOS1, NPFF, NTS, OPHN1, PACSIN1, PPP1R1B, PRKCB, PRSS12, RAB21, RAB27B,
RASGRF1, ROBO2, SCGN, SIGMAR1, SIRT2, SLC17A7, SLC18A3, SLC1A1, SLC30A3, SLC32A1, SLC8A3, SLITRK1, SNAP25, SNAPIN, SNCB, SPTBN1, SYP, TANC1, TBC1D24, TENM2, TOR1A, TPBG, TPRG1L, TRIM46, TSPOAP1,
TUBB4A, TWF2, UNC13C, WHRN
